GO term: 2,4-dienoyl-CoA reductase (NADPH) activity
Species: Danio rerio
Database: Gene Ontology annotations
Description: Catalysis of the reactions: a 4,5-saturated-(2E)-enoyl-CoA + NADP+ = a (2E,4E)-dienoyl-CoA + H+ + NADPH, and a (2E,4Z)-dienoyl-CoA + H+ + NADPH = a 4,5-saturated-(2E)-enoyl-CoA + NADP+.
Identifier: GO:0008670
Parent terms: is a oxidoreductase activity, acting on the CH-CH group of donors, NAD or NADP as acceptor
Aspect: molecular function
Evidence codes: IBA biological aspect of ancestor; IEA electronic annotation; ISS sequence or structural similarity

Genes annotated directly (3):
- decr1 (2,4-dienoyl-CoA reductase 1): enables, IBA
- decr2 (2,4-dienoyl CoA reductase 2, peroxisomal): enables, IEA; ISS; IBA
- si:dkey-238o13.4 (si:dkey-238o13.4): enables, IBA
